Organism: Homo sapiens
Source: Rat Genome Database disease ontology annotations
Evidence codes: IAGP association of genotype and phenotype

Genes annotated directly (1):
- PSMB8 (proteasome 20S subunit beta 8): IAGP from ClinVar PMID:21129723

Disease: Nakajo Syndrome
Identifier: DOID:9001174
Synonyms: Nodular erythema digital changes; Nodular Erythema With Digital Changes
Parent terms: is a erythema nodosum; is a syndrome
